GO term: BAT3 complex
Species: Xenopus laevis
Database: Gene Ontology annotations
Description: A protein complex found in mammals that transfers tail-anchored (TA) proteins from SGTA to GET3 (ASNA1/TRC4) for targeting to the endoplasmic reticulum membrane. Also chaperones polypeptides from the endoplasmic reticulum retrotranslocation machinery to the proteasome, maintaining the solubility of substrates to improve ER-associated protein degradation (ERAD). Consists of BAG6 (BAT3) and its cofactors GET4 (TRC35) and UBL4A.
Identifier: GO:0071818
Synonyms: Bag6 complex; BAG6-UBL4A-TRC35 complex
Parent terms: is a ER membrane insertion complex
Aspect: cellular component
Evidence codes: ISS sequence or structural similarity

Genes annotated directly: part of, ISS (5):
bag6.L bag6.S get4.L get4.S ubl4a.S
